Organism: Rattus norvegicus
Source: Alliance of Genome Resources disease annotations
Evidence codes: IEA electronic annotation

Associated genes (7):
- Rab7a (RAB7A, member RAS oncogene family): implicated via orthology, IEA based on RAB7A (Hsa), Rab7 (Dme)
- Dars2 (aspartyl-tRNA synthetase 2 (mitochondrial)): implicated via orthology, IEA based on DARS2 (Hsa)
- Mfn2 (mitofusin 2): implicated via orthology, IEA based on MFN2 (Hsa), Marf (Dme), mfn2 (Dre)
- Insc (INSC, spindle orientation adaptor protein): implicated via orthology, IEA based on INSC (Hsa), insc (Dme)
- Cox18 (cytochrome c oxidase assembly factor COX18): implicated via orthology, IEA based on COX18 (Hsa)
- Mfn1 (mitofusin 1): implicated via orthology, IEA based on Marf (Dme)
- Gars1 (glycyl-tRNA synthetase 1): implicated via orthology, IEA based on GlyRS (Dme), gars1 (Dre)

Further genes annotated to more specific terms (39):
- Atp12a (ATPase H+/K+ transporting non-gastric alpha2 subunit)
- Hars1 (histidyl-tRNA synthetase 1)
- Atp1a3 (ATPase Na+/K+ transporting subunit alpha 3)
- Mars1 (methionyl-tRNA synthetase 1)
- Spg11 (SPG11 vesicle trafficking associated, spatacsin)
- Morc2b (microrchidia 2B)
- Zmat2 (zinc finger, matrin type 2)
- Atp4a (ATPase H+/K+ transporting subunit alpha)
- Aars1 (alanyl-tRNA synthetase 1)
- Lrsam1 (leucine rich repeat and sterile alpha motif containing 1)
- Mme (membrane metallo-endopeptidase)
- Nefl (neurofilament light chain)
- Ighmbp2 (immunoglobulin mu DNA binding protein 2)
- Trim2 (tripartite motif-containing 2)
- Morc2 (MORC family CW-type zinc finger 2)
- Mpv17 (mitochondrial inner membrane protein MPV17)
- Atp1a1 (ATPase Na+/K+ transporting subunit alpha 1)
- Bag3 (BAG cochaperone 3)
- Jph1 (junctophilin 1)
- Hspb2 (heat shock protein family B (small) member 2)
- Lmna (lamin A/C)
- Dhtkd1 (dehydrogenase E1 and transketolase domain containing 1)
- Hars2 (histidyl-tRNA synthetase 2, mitochondrial)
- Naglu (N-acetyl-alpha-glucosaminidase)
- Nefh (neurofilament heavy chain)
- Vcp (valosin-containing protein)
- Cryaa (crystallin, alpha A)
- Mpz (myelin protein zero)
- Gdap1 (ganglioside-induced differentiation-associated-protein 1)
- Arhgap19 (Rho GTPase activating protein 19)
- Atp1a4 (ATPase Na+/K+ transporting subunit alpha 4)
- Hspb8 (heat shock protein family B (small) member 8)
- Pnkp (polynucleotide kinase 3'-phosphatase)
- Dync1h1 (dynein cytoplasmic 1 heavy chain 1)
- Atp1a2 (ATPase Na+/K+ transporting subunit alpha 2)
- Kif1b (kinesin family member 1B)
- Hspb1 (heat shock protein family B (small) member 1)
- Trpv4 (transient receptor potential cation channel, subfamily V, member 4)
- Cryab (crystallin, alpha B)

Disease: Charcot-Marie-Tooth disease type 2
A Charcot-Marie-Tooth disease characterized by abnormalities in the axon of the peripheral nerve cell.
Identifier: DOID:0050539
Synonyms: Charcot-Marie-Tooth disease, type II; Charcot-Marie-Tooth, type 2; hereditary motor and sensory neuropathy Guadalajara neuronal type; hereditary motor and sensory neuropathy Okinawa type; hereditary motor and sensory neuropathy type 2; hereditary motor and sensory neuropathy type II
Parent terms: is a Charcot-Marie-Tooth disease
Child terms with annotated genes: Charcot-Marie-Tooth disease axonal type 2JJ (1); Charcot-Marie-Tooth disease type 2KK (1); Charcot-Marie-Tooth disease type 2B1 (1); Charcot-Marie-Tooth disease type 2J (1); Charcot-Marie-Tooth disease type 2I (1); Charcot-Marie-Tooth disease type 2B (1); Charcot-Marie-Tooth disease axonal type 2T (1); Charcot-Marie-Tooth disease type 2R (1); Charcot-Marie-Tooth disease, axonal type 2W (3); Charcot-Marie-Tooth disease axonal type 2F (1); Charcot-Marie-Tooth disease type 2D (1); Charcot-Marie-Tooth disease type 2E (1); Charcot-Marie-Tooth disease axonal type 2K (2); Charcot-Marie-Tooth disease type 2Y (1); Charcot-Marie-Tooth disease axonal type 2P (1); Charcot-Marie-Tooth disease axonal type 2Q (1); Charcot-Marie-Tooth disease axonal type 2S (1); Charcot-Marie-Tooth disease axonal type 2U (1); Charcot-Marie-Tooth disease axonal type 2L (4); Charcot-Marie-Tooth disease axonal type 2O (1); Charcot-Marie-Tooth disease axonal type 2X (1); Charcot-Marie-Tooth disease axonal type 2N (1); Charcot-Marie-Tooth disease axonal type 2V (1); Charcot-Marie-Tooth disease type 2B2 (1); Charcot-Marie-Tooth disease axonal type 2CC (1); Charcot-Marie-Tooth disease axonal type 2Z (2); Charcot-Marie-Tooth disease axonal type 2C (2); autosomal dominant distal hereditary motor neuronopathy 2 (4); Charcot-Marie-Tooth disease type 2DD (6); Charcot-Marie-Tooth disease type 2EE (1); Charcot-Marie-Tooth Disease, Type 2A (3)
